Gene list: GOBP_ORGANIC_HYDROXY_COMPOUND_TRANSPORT
Species: Mus musculus
Database: MSigDB 2026.2.Mm, GO biological process
Description: organic hydroxy compound transport
Exact source: GO:0015850

Members (318):
Tmem245, Slc16a1, Stard5, Cd300a, Washc1, Abcg1, Fcer1g, Ighe, Kcne2, Slc16a7, Slc26a6, Vip, Scp2, Syk, Hrh3, Itgb3, Abca7, Vps51, Nos1, Gramd1c, Aqp9, Mpo, Rab3b, Slc44a2, Nat8l,
Abcg5, Abcd3, Apoa4, Htr7, Zdhhc8, Soat2, Slc44a1, Tmem97, Lrp1, Eepd1, Vapa, Nmb, Htr2a, Nus1, Arl8b, Drd2, Ceacam1, Naxe, Abcg4, Slc25a12, Xlr4b, Hnf1a, Agt, Osbpl1a, Oxtr,
Gdnf, Stra6, Slco1a5, Crhr1, Ldlr, Cxcl12, Anxa2, Pltp, Nisch, Nr1h2, Slc10a4, Slc18a1, Abcb1b, Ldlrap1, Snca, Hc, Slc51a, Stx12, Ces1e, Apoc2, Dtnbp1, Apof, Htr6, Slco1a6, Ecrg4,
Plcd1, Slco2b1, Kdm5b, Nr1h3, Tspo2, Entpd1, Kcnk9, Maob, Emb, Slc51b, Irak1, Slco1a7, Ralbp1, Spp1, Abcc2, Gramd1a, Mfn2, Cftr, Aqp8, Slc10a5, Agtr1a, Lamtor1, Dab2, Lrp6, Star,
Slc5a8, Slc16a3, Stard3nl, Abcc4, Osbpl2, Park7, Fabp1, Selenom, Vps54, Tmf1, Card6, Snord60, Smpd3, Ceacam2, Actb, Pip4k2a, Gnat1, Slc10a3, Abcb4, Chga, Cadps, Adra2c, Slc19a3, Vps4b, Mapk15,
Serac1, Tspo, Abca3, Npc1l1, Nrg1, Cyp19a1, Abcb1a, Tor1a, Slc6a3, Flvcr1, Slc29a4, Ly6e, Spg11, Sirt1, Prkcb, Chrna7, P2rx1, Ghsr, Slc6a4, Slco1a4, Crhr2, Osbpl6, Sec24a, Apoa2, Vapb,
Vps53, Xbp1, Fcgr3, Kcnq1, Gpm6b, Fev, Apoa1, Lipa, Kcna2, Crh, Aqp7, Slco1b2, Tsku, Atp8b1, Chrna6, Gsk3a, Oprk1, Gck, Abca8a, Srebf2, Chrnb2, Aqp1, Osbp, Flvcr2, Adra2a,
Abca2, Lcat, Adora3, Smpd1, Sncg, Slc18a2, Scarb1, Apoc1, Slc6a2, Slc5a11, Slc10a1, Trem2, Stard3, Pcsk9, Apoe, Tac1, Lipc, Lipg, Npc2, Cnr1, Slc10a6, Ces1g, Pla2g10, Vps4a, Galr1,
Yjefn3, Htr1a, Acacb, Grm5, Ptger3, Mip, Slco1c1, Stx1a, Soat1, Vps52, Pnoc, Commd1, Slc22a3, Slc10a2, Abca1, Aqp11, Adipoq, Cav1, Xlr4a, Pparg, Cd36, Pink1, Relch, Kcnb1, Abat,
Apoa5, P2ry1, Ptch1, Slc22a1, Ces1a, Aqp3, Dctn1, Slc2a13, Chrna4, Oprl1, Stra6l, Mttp, Slc18b1, Slc5a3, Rab7, Comt, Adora2a, Ces1f, Gabbr1, Pomc, Slco1a8, Slc5a12, Slc18a3, Tpcn2, Bmp6,
Ptpn11, Gal, Apom, Rbp4, Pon1, Slc10a7, Sdhd, Arv1, Slco1a1, Mapk3, Aqp2, Myo5a, Adora2b, Shh, Egf, Grm2, Gramd1b, Ptgs1, Wnk4, Myb, Ttc39b, Oxt, Ren1, Nfkb1, P2ry12,
Abcg8, Apob, Abcb11, Myc, Kpna4, Abca8b, Pcp4, Chrm5, Abca13, Gps2, Apoc3, Nfkbia, Npc1, Slc22a2, Cartpt, Drd3, Nucb2, Syt1, C1qtnf1, Abcc3, Rilp, Furin, Syt11, Ghrl, Htr1b,
Prkn, Msr1, Syt4, Syt7, Slc19a2, Abca5, Rtn4, Stard4, Igfbp3, Lgals3, Rab3a, Gsk3b, Tgm2, Fcer1a, Agtr2, Abca12, Slc49a4, Grk2
